GO term: cupric reductase (NADH) activity
Species: Gallus gallus
Database: Gene Ontology annotations
Description: Catalysis of the reaction: 2 Cu2+ + NADH = 2 Cu+ + H+ + NAD+.
Identifier: GO:0008823
Parent terms: is a oxidoreductase activity, acting on metal ions, NAD or NADP as acceptor
Aspect: molecular function
Evidence codes: IBA biological aspect of ancestor; IEA electronic annotation

Genes annotated directly (3):
- STEAP2 (STEAP2 metalloreductase): enables, IBA; IEA
- STEAP4 (STEAP4 metalloreductase): enables, IBA; IEA
- STEAP3 (STEAP3 metalloreductase): enables, IBA
